microRNA set: GNPTG
Species: Homo sapiens
Database: miEAA, NPInter mature

microRNAs (55):
hsa-miR-129-2-3p, hsa-miR-3137, hsa-miR-3143, hsa-miR-16-1-3p, hsa-miR-548d-3p, hsa-miR-513a-3p, hsa-miR-452-3p, hsa-miR-141-3p, hsa-miR-1179, hsa-miR-625-3p, hsa-miR-224-3p, hsa-miR-590-3p, hsa-miR-140-3p, hsa-miR-548b-3p, hsa-miR-200a-5p, hsa-miR-548g-3p, hsa-miR-144-3p, hsa-miR-33a-3p, hsa-miR-374a-3p, hsa-miR-196b-3p, hsa-miR-302c-3p, hsa-miR-532-3p, hsa-miR-548m, hsa-miR-200a-3p, hsa-miR-1208,
hsa-miR-29b-2-5p, hsa-miR-579-3p, hsa-miR-643, hsa-miR-4282, hsa-miR-4676-3p, hsa-miR-29b-1-5p, hsa-miR-557, hsa-miR-496, hsa-miR-561-3p, hsa-miR-106a-3p, hsa-miR-1183, hsa-miR-507, hsa-miR-299-3p, hsa-miR-374b-3p, hsa-miR-15b-3p, hsa-miR-4310, hsa-miR-1306-3p, hsa-miR-522-3p, hsa-miR-559, hsa-miR-568, hsa-miR-380-3p, hsa-miR-450b-3p, hsa-miR-361-3p, hsa-miR-491-3p, hsa-miR-196a-3p,
hsa-miR-142-3p, hsa-miR-218-2-3p, hsa-miR-584-5p, hsa-miR-892c-3p, hsa-miR-629-3p
